# plasma hdl-c levels

Organism: Homo sapiens
Source: Harmonizome dataset GAD Gene-Disease Associations
Set type: disease
Association: gene-disease associations curated from genetic association studies
Measurement: genetic association by data aggregation from genome-wide association and other genetic association studies

disease cluster belonging to disease group cardiovascular (Genetic Association Database)

Genes (7):
APOA2, APOA5, APOC2, CETP, LIPC, LPL, SOAT2
